GO term: kynurenine 3-monooxygenase activity
Species: Xenopus tropicalis
Database: Gene Ontology annotations
Description: Catalysis of the reaction: L-kynurenine + H+ + NADPH + O2 = 3-hydroxy-L-kynurenine + H2O + NADP+.
Identifier: GO:0004502
Synonyms: kynurenine 3-hydroxylase activity
Parent terms: is a oxidoreductase activity, acting on paired donors, with incorporation or reduction of molecular oxygen, NAD(P)H as one donor, and incorporation of one atom of oxygen
Aspect: molecular function
Evidence codes: IBA biological aspect of ancestor; IEA electronic annotation; ISS sequence or structural similarity

Genes annotated directly (1):
- kmo (kynurenine 3-monooxygenase (kynurenine 3-hydroxylase)): enables, IEA; ISS; IBA
